transcription factor TFIIIC complex
Homo sapiens, Gene Ontology annotations

A heterotrimeric transcription factor complex that is involved in regulating transcription from RNA polymerase III (Pol III) promoters. TFIIIC contains three conserved subunits that associate with the proximal Pol III promoter element, and additional subunits that associate with sequence elements downstream of the promoter and are more diverged among species. It also functions as a boundary element to partition genome content into distinct domains outside Pol III promoter regions.

Identifier: GO:0000127
Parent terms: is a RNA polymerase III transcription regulator complex
Aspect: cellular component
Evidence codes: IBA biological aspect of ancestor; IDA direct assay; IEA electronic annotation; IPI physical interaction

Genes annotated directly (6):
- GTF3C3 (general transcription factor IIIC subunit 3): part of, IDA PMID:17409385; IPI PMID:17409385; IBA
- GTF3C4 (general transcription factor IIIC subunit 4): part of, IDA PMID:17409385; IPI PMID:17409385; IEA; IBA
- GTF3C5 (general transcription factor IIIC subunit 5): part of, IDA PMID:17409385; IPI PMID:17409385; IEA; IBA
- GTF3C6 (general transcription factor IIIC subunit 6): part of, IDA PMID:17409385; IPI PMID:17409385; IBA
- GTF3C2 (general transcription factor IIIC subunit 2): part of, IDA PMID:17409385; IPI PMID:17409385; IBA
- GTF3C1 (general transcription factor IIIC subunit 1): part of, IDA PMID:17409385; IPI PMID:17409385; IEA; IBA
